KDM5A
Homo sapiens, miEAA, TransmiR Transcription factors precursor

microRNAs (13):
hsa-mir-7109 hsa-mir-5697 hsa-mir-4295 hsa-mir-3192 hsa-mir-3146 hsa-mir-6877 hsa-mir-6884 hsa-mir-4485 hsa-mir-6812 hsa-mir-4784 hsa-mir-6505 hsa-mir-4723 hsa-mir-663a
